Organism: Schizosaccharomyces pombe
Source: PomBase single-locus phenotype annotations (part 1 of 2)

Genes whose perturbation gives this phenotype (525):
- spd2: spd2delta (deletion, cell growth assay) PMID:37787768
- dbl5: dbl5delta (deletion, cell growth assay) PMID:37787768
- tup12: tup12delta (deletion, cell growth assay) PMID:37787768
- fsv1: fsv1delta (deletion, cell growth assay) PMID:37787768
- rnh201: rnh201delta (deletion, cell growth assay) PMID:37787768
- arp6: arp6delta (deletion, cell growth assay) PMID:37787768
- set3: set3delta (deletion, cell growth assay) PMID:37787768
- rpl2001: rpl2001delta (deletion, cell growth assay) PMID:37787768
- SPOM_SPCC63.06: wdr89delta (deletion, cell growth assay) PMID:37787768
- tho5: tho5delta (deletion, cell growth assay) PMID:37787768
- fio1: fio1delta (deletion, cell growth assay) PMID:37787768
- ser1: ser1delta (deletion, cell growth assay) PMID:37787768
- rsa1: rsa1delta (deletion, cell growth assay) PMID:37787768
- ted1: ted1delta (deletion, cell growth assay) PMID:37787768
- SPOM_SPAC3H8.08C: SPAC3H8.08cdelta (deletion, cell growth assay) PMID:37787768
- alp7: alp7delta (deletion, cell growth assay) PMID:37787768
- SPOM_SPBC1271.07C (N-acetyltransferase): SPBC1271.07cdelta (deletion, cell growth assay) PMID:37787768
- leu5: leu5delta (deletion, cell growth assay) PMID:37787768
- aim22: aim22delta (deletion, cell growth assay) PMID:37787768
- gon7: gon7delta (deletion, cell growth assay) PMID:37787768
- cyr1: cyr1delta (deletion, cell growth assay) PMID:37787768
- SPOM_SPCC330.07C: SPCC330.07cdelta (deletion, cell growth assay) PMID:37787768
- mug8: mug8delta (deletion, cell growth assay) PMID:37787768
- sac32: sac32delta (deletion, cell growth assay) PMID:37787768
- prm1: prm1delta (deletion, cell growth assay) PMID:37787768
- png2: png2delta (deletion, cell growth assay) PMID:37787768
- ofd1: ofd1delta (deletion, cell growth assay) PMID:37787768
- SPOM_SPAC977.17: aqp1delta (deletion, cell growth assay) PMID:37787768
- med6: med6delta (deletion, cell growth assay) PMID:37787768
- SPOM_SPAC23G3.05C: rax1delta (deletion, cell growth assay) PMID:37787768
- SPOM_SPAC2F3.07C: SPAC2F3.07cdelta (deletion, cell growth assay) PMID:37787768
- SPOM_SPBC17A3.05C: SPBC17A3.05cdelta (deletion, cell growth assay) PMID:37787768
- mdm31: mdm31delta (deletion, cell growth assay) PMID:37787768
- rpl1001: rpl1001delta (deletion, cell growth assay) PMID:37787768
- apq12: apq12delta (deletion, cell growth assay) PMID:37787768
- SPOM_SPAC23H3.04: SPAC23H3.04delta (deletion, cell growth assay) PMID:37787768
- rlc1: rlc1delta (deletion, cell growth assay) PMID:37787768
- efc25: efc25delta (deletion, cell growth assay) PMID:37787768
- uch2: uch2delta (deletion, cell growth assay) PMID:37787768
- meu31: meu31delta (deletion, cell growth assay) PMID:37787768
- csm1: csm1delta (deletion, cell growth assay) PMID:37787768
- hsp3101: hsp3101delta (deletion, cell growth assay) PMID:37787768
- atg101: atg101delta (deletion, cell growth assay) PMID:37787768
- SPOM_SPAC14C4.04: SPAC14C4.04delta (deletion, cell growth assay) PMID:37787768
- nap1: nap1delta (deletion, cell growth assay) PMID:37787768
- psg1: psg1delta (deletion, cell growth assay) PMID:37787768
- smp4: smp4delta (deletion, cell growth assay) PMID:37787768
- SPOM_SPBC1861.05: SPBC1861.05delta (deletion, cell growth assay) PMID:37787768
- SPOM_SPCC1450.12: SPCC1450.12delta (deletion, cell growth assay) PMID:37787768
- def1: def1delta (deletion, cell growth assay) PMID:37787768
- pth3: pth3delta (deletion, cell growth assay) PMID:37787768
- fhl1: fhl1delta (deletion, cell growth assay) PMID:37787768
- SPOM_SPCC622.01C (uncharacterized protein): SPCC622.01cdelta (deletion, cell growth assay) PMID:37787768
- fpb26: fbp26delta (deletion, cell growth assay) PMID:37787768
- SPOM_SPBPB10D8.02C: SPBPB10D8.02cdelta (deletion, cell growth assay) PMID:37787768
- ssa1: ssa1delta (deletion, cell growth assay) PMID:37787768
- SPOM_SPAC5H10.07: SPAC5H10.07delta (deletion, cell growth assay) PMID:37787768
- aip1: aip1delta (deletion, cell growth assay) PMID:37787768
- nup82: nup82delta (deletion, cell growth assay) PMID:37787768
- atg2: atg2delta (deletion, cell growth assay) PMID:37787768
- SPOM_SPAC16A10.03C: SPAC16A10.03cdelta (deletion, cell growth assay) PMID:37787768
- fkh1 (FKBP-type peptidyl-prolyl cis-trans isomerase Fkh1): fkh1delta (deletion, cell growth assay) PMID:37787768
- SPOM_SPAC23C4.09C: SPAC23C4.09cdelta (deletion, cell growth assay) PMID:37787768
- cho2: cho2delta (deletion, cell growth assay) PMID:37787768
- grx3: grx3delta (deletion, cell growth assay) PMID:37787768
- rrp16: rrp16delta (deletion, cell growth assay) PMID:37787768
- atg1: atg1delta (deletion, cell growth assay) PMID:37787768
- mei3: mei3delta (deletion, cell growth assay) PMID:37787768
- ubi4: ubi4delta (deletion, cell growth assay) PMID:37787768
- alp14: alp14delta (deletion, cell growth assay) PMID:37787768
- gcn3: gcn3delta (deletion, cell growth assay) PMID:37787768
- snd1 (tudor domain and nuclease, Snd1): snd1delta (deletion, cell growth assay) PMID:37787768
- SPOM_SPBC18E5.10: SPBC18E5.10delta (deletion, cell growth assay) PMID:37787768
- fra3 (protein fra3): fra3delta (deletion, cell growth assay) PMID:37787768
- gst4: gst4delta (deletion, cell growth assay) PMID:37787768
- hhf2: hhf2delta (deletion, cell growth assay) PMID:37787768
- rbm8: rbm8delta (deletion, cell growth assay) PMID:37787768
- ptc2 (serine/threonine protein phosphatase PP2C catalytic subunit Ptc2): ptc2delta (deletion, cell growth assay) PMID:37787768
- SPOM_SPBPB21E7.05: SPBPB21E7.05delta (deletion, cell growth assay) PMID:37787768
- rpb9: rpb9delta (deletion, cell growth assay) PMID:37787768
- rmn1: rmn1delta (deletion, cell growth assay) PMID:37787768
- SPOM_SPCC1739.08C: SPCC1739.08cdelta (deletion, cell growth assay) PMID:37787768
- SPOM_SPAC3H1.06C: SPAC3H1.06cdelta (deletion, cell growth assay) PMID:37787768
- SPOM_SPBC8E4.05C: SPBC8E4.05cdelta (deletion, cell growth assay) PMID:37787768
- atp23: atp23delta (deletion, cell growth assay) PMID:37787768
- rho2 (Rho family GTPase Rho2): rho2delta (deletion, cell growth assay) PMID:37787768
- SPOM_SPBC17A3.08 (deoxyribonuclease Tat-D): SPBC17A3.08delta (deletion, cell growth assay) PMID:37787768
- pof11: pof11delta (deletion, cell growth assay) PMID:37787768
- SPOM_SPBC216.03: SPBC216.03delta (deletion, cell growth assay) PMID:37787768
- rad17 (RFC-like checkpoint protein Rad17): rad17delta (deletion, cell growth assay) PMID:37787768
- kri1: kri1delta (deletion, cell growth assay) PMID:37787768
- SPOM_SPAC186.07C: SPAC186.07cdelta (deletion, cell growth assay) PMID:37787768
- wdr44 (WD repeat-containing protein): wdr44delta (deletion, cell growth assay) PMID:37787768
- ssa2: ssa2delta (deletion, cell growth assay) PMID:37787768
- mug126: mug126delta (deletion, cell growth assay) PMID:37787768
- SPOM_SPAC1F12.10C: SPAC1F12.10cdelta (deletion, cell growth assay) PMID:37787768
- efr3 (protein efr3): efr3delta (deletion, cell growth assay) PMID:37787768
- pmp3 (plasma membrane proteolipid Pmp3): pmp3delta (deletion, cell growth assay) PMID:37787768
- rhp41 (DNA repair protein Rhp41): rhp41delta (deletion, cell growth assay) PMID:37787768
- plr1: plr1delta (deletion, cell growth assay) PMID:37787768
- atg16: atg16delta (deletion, cell growth assay) PMID:37787768
- SPOM_SPAC2F3.16: SPAC2F3.16delta (deletion, cell growth assay) PMID:37787768
- ckk2: ckk2delta (deletion, cell growth assay) PMID:37787768
- msc1: msc1delta (deletion, cell growth assay) PMID:37787768
- fhn1: fhn1delta (deletion, cell growth assay) PMID:37787768
- myh1: myh1delta (deletion, cell growth assay) PMID:37787768
- atg3: atg3delta (deletion, cell growth assay) PMID:37787768
- SPOM_SPAC56E4.03 (aromatic aminotransferase): SPAC56E4.03delta (deletion, cell growth assay) PMID:37787768
- SPOM_SPAC30D11.14C: SPAC30D11.14cdelta (deletion, cell growth assay) PMID:37787768
- vps45: vps45delta (deletion, cell growth assay) PMID:37787768
- toe1: toe1delta (deletion, cell growth assay) PMID:37787768
- SPOM_SPCC297.05: SPCC297.05delta (deletion, cell growth assay) PMID:37787768
- kgd2: kgd2delta (deletion, cell growth assay) PMID:37787768
- map3 (pheromone M-factor receptor Map3): map3delta (deletion, cell growth assay) PMID:37787768
- pmr1: pmr1delta (deletion, cell growth assay) PMID:37787768
- oga1: oga1delta (deletion, cell growth assay) PMID:37787768
- alg9: alg9delta (deletion, cell growth assay) PMID:37787768
- ppr5: ppr5delta (deletion, cell growth assay) PMID:37787768
- SPOM_SPAC17H9.06C: SPAC17H9.06cdelta (deletion, cell growth assay) PMID:37787768
- nnt1 (nicotinamide N-methyltransferase Nnt1): efm7delta (deletion, cell growth assay) PMID:37787768
- vps20: vps20delta (deletion, cell growth assay) PMID:37787768
- mug68: mug68delta (deletion, cell growth assay) PMID:37787768
- mug15: mug15delta (deletion, cell growth assay) PMID:37787768
- fus1: fus1delta (deletion, cell growth assay) PMID:37787768
- pus7: pus7delta (deletion, cell growth assay) PMID:37787768
- SPOM_SPCC191.01: SPCC191.01delta (deletion, cell growth assay) PMID:37787768
- neo1: neo1delta (deletion, cell growth assay) PMID:37787768
- tcd1 (Moeb/ThiF domain-containing protein): tcd1delta (deletion, cell growth assay) PMID:37787768
- SPOM_SPCC1919.07: SPCC1919.07delta (deletion, cell growth assay) PMID:37787768
- pud1: pud1delta (deletion, cell growth assay) PMID:37787768
- mic60: mic60delta (deletion, cell growth assay) PMID:37787768
- mal1: mal1delta (deletion, cell growth assay) PMID:37787768
- abc3 (multi drug resistance-associated protein abc3): abc3delta (deletion, cell growth assay) PMID:37787768
- SPOM_SPAC2H10.01: SPAC2H10.01delta (deletion, cell growth assay) PMID:37787768
- mrz1: mrz1delta (deletion, cell growth assay) PMID:37787768
- sxa1: sxa1delta (deletion, cell growth assay) PMID:37787768
- tam6: dmo2delta (deletion, cell growth assay) PMID:37787768
- dph2: dph2delta (deletion, cell growth assay) PMID:37787768
- SPOM_SPBC1271.08C: SPBC1271.08cdelta (deletion, cell growth assay) PMID:37787768
- kex1: kex1delta (deletion, cell growth assay) PMID:37787768
- sdh3: sdh3delta (deletion, cell growth assay) PMID:37787768
- pqr1: pqr1delta (deletion, cell growth assay) PMID:37787768
- prz1: prz1delta (deletion, cell growth assay) PMID:37787768
- hit1 (HIT zinc finger domain-containing protein): hit1delta (deletion, cell growth assay) PMID:37787768
- gid2: gid2delta (deletion, cell growth assay) PMID:37787768
- ept1: ept1delta (deletion, cell growth assay) PMID:37787768
- cam2: cam2delta (deletion, cell growth assay) PMID:37787768
- agn1 (cell wall glucan endo-1,3-alpha-glucosidase Agn1): agn1delta (deletion, cell growth assay) PMID:37787768
- apm4: apm4delta (deletion, cell growth assay) PMID:37787768
- wwm2: wwm2delta (deletion, cell growth assay) PMID:37787768
- mpc2 (pyruvate transmembrane transporter Mpc2): mpc2delta (deletion, cell growth assay) PMID:37787768
- SPOM_SPBC336.16: SPBC336.16delta (deletion, cell growth assay) PMID:37787768
- stt4: stt4delta (deletion, cell growth assay) PMID:37787768
- SPOM_SPBC1539.02: SPBC1539.02delta (deletion, cell growth assay) PMID:37787768
- emi5: sdh5delta (deletion, cell growth assay) PMID:37787768
- ubp4: ubp4delta (deletion, cell growth assay) PMID:37787768
- vps11: vps11delta (deletion, cell growth assay) PMID:37787768
- agl1 (maltose alpha-glucosidase Agl1): agl1delta (deletion, cell growth assay) PMID:37787768
- SPOM_SPBC1198.03C: SPBC1198.03cdelta (deletion, cell growth assay) PMID:37787768
- erf2: erf2delta (deletion, cell growth assay) PMID:37787768
- rbk1: rbk1delta (deletion, cell growth assay) PMID:37787768
- rpl803: rpl803delta (deletion, cell growth assay) PMID:37787768
- pmp31: pmp31delta (deletion, cell growth assay) PMID:37787768
- dpc13: dpc13delta (deletion, cell growth assay) PMID:37787768
- pso2: pso2delta (deletion, cell growth assay) PMID:37787768
- sur2: sur2delta (deletion, cell growth assay) PMID:37787768
- ksp1: ksp1delta (deletion, cell growth assay) PMID:37787768
- vps8: vps8delta (deletion, cell growth assay) PMID:37787768
- pit1: pit1delta (deletion, cell growth assay) PMID:37787768
- ctl1 (choline transmembrane transporter family protein): ctl1delta (deletion, cell growth assay) PMID:37787768
- SPOM_SPAC1039.04: SPAC1039.04delta (deletion, cell growth assay) PMID:37787768
- atf1: atf1delta (deletion, cell growth assay) PMID:37787768
- cgs2: cgs2delta (deletion, cell growth assay) PMID:37787768
- hpt1: hpt1delta (deletion, cell growth assay) PMID:37787768
- SPOM_SPACUNK4.17: SPACUNK4.17delta (deletion, cell growth assay) PMID:37787768
- eng1: eng1delta (deletion, cell growth assay) PMID:37787768
- cbp4: cbp4delta (deletion, cell growth assay) PMID:37787768
- kap113: kap113delta (deletion, cell growth assay) PMID:37787768
- SPOM_SPCC417.09C: sdr1delta (deletion, cell growth assay) PMID:37787768
- SPOM_SPAC1F12.06C: SPAC1F12.06cdelta (deletion, cell growth assay) PMID:37787768
- tdh1: tdh1delta (deletion, cell growth assay) PMID:37787768
- slr1: slr1delta (deletion, cell growth assay) PMID:37787768
- uvi31: uvi31delta (deletion, cell growth assay) PMID:37787768
- git5: git5delta (deletion, cell growth assay) PMID:37787768
- moa1: moa1delta (deletion, cell growth assay) PMID:37787768
- snf5: snf5delta (deletion, cell growth assay) PMID:37787768
- moc3: moc3delta (deletion, cell growth assay) PMID:37787768
- pek1: pek1delta (deletion, cell growth assay) PMID:37787768
- siw14: siw14delta (deletion, cell growth assay) PMID:37787768
- ymr1: ymr1delta (deletion, cell growth assay) PMID:37787768
- atg1802 (phosphatidylinositol-3,5-bisphosphate binding protein Atg1802): atg1802delta (deletion, cell growth assay) PMID:37787768
- rgp1: rgp1delta (deletion, cell growth assay) PMID:37787768
- SPOM_SPAC6C3.03C (uncharacterized protein): SPAC6C3.03cdelta (deletion, cell growth assay) PMID:37787768
- phb2: phb2delta (deletion, cell growth assay) PMID:37787768
- dis2: dis2delta (deletion, cell growth assay) PMID:37787768
- SPOM_SPAPB2B4.06: SPAPB2B4.06delta (deletion, cell growth assay) PMID:37787768
- spc2: spc2delta (deletion, cell growth assay) PMID:37787768
- abo1 (ATPase histone chaperone Abo1): abo1delta (deletion, cell growth assay) PMID:37787768
- mag2: mag2delta (deletion, cell growth assay) PMID:37787768
- SPOM_SPBC20F10.02C: SPBC20F10.02cdelta (deletion, cell growth assay) PMID:37787768
- ure6: ure6delta (deletion, cell growth assay) PMID:37787768
- rps1001: rps1001delta (deletion, cell growth assay) PMID:37787768
- rga6: rga6delta (deletion, cell growth assay) PMID:37787768
- trm140: trm140delta (deletion, cell growth assay) PMID:37787768
- mpg2: mpg2delta (deletion, cell growth assay) PMID:37787768
- sro1: sro1delta (deletion, cell growth assay) PMID:37787768
- str1: str1delta (deletion, cell growth assay) PMID:37787768
- cfr1: cfr1delta (deletion, cell growth assay) PMID:37787768
- erv29: erv29delta (deletion, cell growth assay) PMID:37787768
- meu10: meu10delta (deletion, cell growth assay) PMID:37787768
- cum1: cum1delta (deletion, cell growth assay) PMID:37787768
- arb2: arb2delta (deletion, cell growth assay) PMID:37787768
- pph3: pph3delta (deletion, cell growth assay) PMID:37787768
- txl1: txl1delta (deletion, cell growth assay) PMID:37787768
- pfd4 (prefoldin subunit 4): pfd4delta (deletion, cell growth assay) PMID:37787768
- mde4: mde4delta (deletion, cell growth assay) PMID:37787768
- mid2: mid2delta (deletion, cell growth assay) PMID:37787768
- atg8: atg8delta (deletion, cell growth assay) PMID:37787768
- plb3: plb3delta (deletion, cell growth assay) PMID:37787768
- mug58: mug58delta (deletion, cell growth assay) PMID:37787768
- SPOM_SPAP32A8.02: SPAP32A8.02delta (deletion, cell growth assay) PMID:37787768
- SPOM_SPAC1834.13: SPAC1834.13delta (deletion, cell growth assay) PMID:37787768
- asp1: asp1delta (deletion, cell growth assay) PMID:37787768
- gyp2: gyp2delta (deletion, cell growth assay) PMID:37787768
- deg1: deg1delta (deletion, cell growth assay) PMID:37787768
- SPOM_SPCPB1C11.02: SPCPB1C11.02delta (deletion, cell growth assay) PMID:37787768
- tup11: tup11delta (deletion, cell growth assay) PMID:37787768
- cox9: cox9delta (deletion, cell growth assay) PMID:37787768
- ubp14: ubp14delta (deletion, cell growth assay) PMID:37787768
- SPOM_SPAC23H3.11C: max1delta (deletion, cell growth assay) PMID:37787768
- hri2 (eIF2 alpha kinase Hri2): hri2delta (deletion, cell growth assay) PMID:37787768
- pex1: pex1delta (deletion, cell growth assay) PMID:37787768
- coa3: coa3delta (deletion, cell growth assay) PMID:37787768
- mpf1: mpf1delta (deletion, cell growth assay) PMID:37787768
- fur4: fur4delta (deletion, cell growth assay) PMID:37787768
- tgd1: gal102delta (deletion, cell growth assay) PMID:37787768
- duc2: duc2delta (deletion, cell growth assay) PMID:37787768
- SPOM_SPCC1672.11C (P-type ATPase P5 type): SPCC1672.11cdelta (deletion, cell growth assay) PMID:37787768
- atg1801: atg1801delta (deletion, cell growth assay) PMID:37787768
- gsk31: gsk31delta (deletion, cell growth assay) PMID:37787768
- cox5: cox5delta (deletion, cell growth assay) PMID:37787768
- SPOM_SPBC28F2.05C: SPBC28F2.05cdelta (deletion, cell growth assay) PMID:37787768
- erv14: erv14delta (deletion, cell growth assay) PMID:37787768
- SPOM_SPAC4A8.02C: SPAC4A8.02cdelta (deletion, cell growth assay) PMID:37787768
- bdc1: bdc1delta (deletion, cell growth assay) PMID:37787768
- urg1: urg1delta (deletion, cell growth assay) PMID:37787768
- fma1: fma1delta (deletion, cell growth assay) PMID:37787768
- ubr1 (N-end-recognizing protein, UBR ubiquitin-protein ligase E3 Ubr1): ubr1delta (deletion, cell growth assay) PMID:37787768
- pdp2: pdp2delta (deletion, cell growth assay) PMID:37787768
- ski3: ski3delta (deletion, cell growth assay) PMID:37787768
- cwf11: cwf11delta (deletion, cell growth assay) PMID:37787768
- met6: met6delta (deletion, cell growth assay) PMID:37787768
- ies6: ies6delta (deletion, cell growth assay) PMID:37787768
- rbm10 (RNA-binding protein): rbm10delta (deletion, cell growth assay) PMID:37787768
- osh41: osh41delta (deletion, cell growth assay) PMID:37787768
- nop12: nop12delta (deletion, cell growth assay) PMID:37787768
- fft3: fft3delta (deletion, cell growth assay) PMID:37787768
- SPOM_SPAC1039.02: efn2delta (deletion, cell growth assay) PMID:37787768
- vps66: vps66delta (deletion, cell growth assay) PMID:37787768
- SPOM_SPAC1F5.03C: SPAC1F5.03cdelta (deletion, cell growth assay) PMID:37787768
- nup132 (nucleoporin, WD repeat Nup132): nup132delta (deletion, cell growth assay) PMID:37787768

Phenotype: decreased cell population growth on lysine nitrogen source
A vegetative cell population growth phenotype in which cell growth is decreased relative to normal in a medium containing lysine as the nitrogen source.
Identifier: FYPO:0009073
Synonyms: decreased vegetative cell growth on lysine nitrogen source
Parent terms: is a decreased vegetative cell population growth
